Organism: Homo sapiens
Source: Probes & Drugs

Targets (56):
- ACE (angiotensin I converting enzyme): biochemical pActivity 5.0
- ADAM10 (ADAM metallopeptidase domain 10): biochemical pActivity 5.0
- ADAM17 (ADAM metallopeptidase domain 17): biochemical pActivity 5.46
- ADAM9 (ADAM metallopeptidase domain 9): biochemical pActivity 4.67
- BACE1 (beta-secretase 1): biochemical pActivity 5.0
- CAPN1 (calpain 1): biochemical pActivity 5.0
- CASP1 (caspase 1): biochemical pActivity 5.3
- CASP10 (caspase 10): biochemical pActivity 5.3
- CASP14 (caspase 14): inhibitor; biochemical pActivity 5.3
- CASP2 (caspase 2): biochemical pActivity 5.3
- CASP3 (caspase 3): biochemical pActivity 5.3
- CASP4 (caspase 4): biochemical pActivity 5.3
- CASP5 (caspase 5): biochemical pActivity 5.3
- CASP6 (caspase 6): biochemical pActivity 5.3
- CASP7 (caspase 7): biochemical pActivity 5.3
- CASP8 (caspase 8): biochemical pActivity 5.3
- CASP9 (caspase 9): biochemical pActivity 5.3
- CELA1 (chymotrypsin like elastase 1): biochemical pActivity 5.0
- CMA1 (chymase 1): biochemical pActivity 5.0
- CTSB (cathepsin B): biochemical pActivity 5.0
- CTSC (cathepsin C): biochemical pActivity 5.0
- CTSD (cathepsin D): inhibitor; biochemical pActivity 7.58; cellular pActivity 5.65
- CTSE (cathepsin E): inhibitor; biochemical pActivity 9.05; cellular pActivity 5.3
- CTSH (cathepsin H): biochemical pActivity 5.0
- CTSK (cathepsin K): biochemical pActivity 5.0
- CTSS (cathepsin S): biochemical pActivity 5.0
- CTSV (cathepsin V): biochemical pActivity 5.0
- CTSZ (cathepsin Z): biochemical pActivity 5.0
- DPP4 (dipeptidyl peptidase 4): biochemical pActivity 5.0
- DPP8 (dipeptidyl peptidase 8): biochemical pActivity 5.0
- DPP9 (dipeptidyl peptidase 9): biochemical pActivity 5.0
- F10 (coagulation factor X): biochemical pActivity 5.0
- F11 (coagulation factor XI): biochemical pActivity 5.0
- F2 (coagulation factor II, thrombin): biochemical pActivity 5.0
- KLK4 (kallikrein related peptidase 4): biochemical pActivity 5.0
- KLK5 (kallikrein related peptidase 5): biochemical pActivity 5.0
- KLK8 (kallikrein related peptidase 8): biochemical pActivity 5.0
- KLKB1 (kallikrein B1): biochemical pActivity 5.0
- MMP1 (matrix metallopeptidase 1): biochemical pActivity 5.3
- MMP10 (matrix metallopeptidase 10): biochemical pActivity 5.3
- MMP11 (matrix metallopeptidase 11): biochemical pActivity 5.3
- MMP12 (matrix metallopeptidase 12): biochemical pActivity 5.3
- MMP13 (matrix metallopeptidase 13): biochemical pActivity 5.3
- MMP14 (matrix metallopeptidase 14): biochemical pActivity 5.3
- MMP2 (matrix metallopeptidase 2): biochemical pActivity 5.3
- MMP3 (matrix metallopeptidase 3): biochemical pActivity 5.3
- MMP7 (matrix metallopeptidase 7): biochemical pActivity 5.3
- MMP8 (matrix metallopeptidase 8): biochemical pActivity 5.3
- MMP9 (matrix metallopeptidase 9): biochemical pActivity 5.3
- PLAU (plasminogen activator, urokinase): biochemical pActivity 5.0
- PLG (plasminogen): biochemical pActivity 5.0
- PROC (protein C, inactivator of coagulation factors Va and VIIIa): biochemical pActivity 4.3
- PRSS1 (serine protease 1): biochemical pActivity 5.0
- REN1: biochemical pActivity 4.3
- TPSAB1 (tryptase alpha/beta 1): biochemical pActivity 5.0
- TPSG1 (tryptase gamma 1): biochemical pActivity 5.0

Compound: GRASSYSTATIN A
